# dermatological

Organism: Homo sapiens
Source: Harmonizome dataset GeneRIF Biological Term Annotations
Set type: biological term
Association: gene-biological term associations from literature-supported statements describing functions of genes
Measurement: association by literature curation

Genes (9):
BRAF, DCN, FGFR2, FLG, GJB2, HRAS, NLRP1, PDZK1IP1, PTPN22
